VSTM2L (Homo sapiens): relations recorded in curated interaction databases

VSTM2L interacts with ATXN1 (IntAct/BioGRID/HPRD) [PMID 16713569, 32814053]; CCM2 (IntAct/BioGRID) [PMID 25814554]; HNRNPL (BioGRID) [PMID 28611215]; SRPK2 (BioGRID) [PMID 26167880]; WIPF3 (HPRD) [PMID 11553796].